# threonine racemase activity

Organism: Homo sapiens
Source: Gene Ontology annotations
Aspect: molecular function
Evidence codes: IEA electronic annotation; ISS sequence or structural similarity

Catalysis of the reaction: L-threonine = D-threonine.

Genes annotated directly (1):
- SRR (serine racemase): enables, ISS; IEA

Identifier: GO:0018114
Parent terms: is a amino-acid racemase activity
